Organism: Homo sapiens
Source: Enrichr library COMPARTMENTS Curated 2025
Set type: proteins located in a subcellular compartment
Resource: https://compartments.jensenlab.org/Search

Genes (15):
ABCA12, ABCA3, CKAP4, CTSH, KLK5, KLK6, KRTDAP, LAMP3, NAPSA, SFTPA1, SFTPA2, SFTPB, SFTPC, SPINK5, TMEM63B

Gene set: LAMELLAR BODY
